# DCLK1-IN-1

Organism: Homo sapiens
Source: Probes & Drugs

Targets (4):
- DCLK1 (doublecortin like kinase 1): inhibitor; biochemical pActivity 6.96
- DCLK2 (doublecortin like kinase 2): inhibitor; biochemical pActivity 7.51
- LRRK2 (leucine rich repeat kinase 2): inhibitor; biochemical pActivity 5.16
- MAPK7 (mitogen-activated protein kinase 7): inhibitor; biochemical pActivity 5.74; cellular pActivity 5.47
